# neurofibroma

Organism: Homo sapiens
Source: Enrichr library DisGeNET
Set type: genes associated with a disease
Resource: https://www.disgenet.org

Genes (66):
- ADAP2 (ArfGAP with dual PH domains 2)
- AR (androgen receptor)
- ARID1B (AT-rich interaction domain 1B)
- AURKA (aurora kinase A)
- BRAF (B-Raf proto-oncogene, serine/threonine kinase)
- CD44 (CD44 molecule (IN blood group))
- CDKN1B (cyclin dependent kinase inhibitor 1B)
- CDKN2A (cyclin dependent kinase inhibitor 2A)
- CDKN2B (cyclin dependent kinase inhibitor 2B)
- CDKN2B-AS1 (CDKN2B and CDKN2A antisense cis and trans regulatory RNA 1)
- CIB1 (calcium and integrin binding 1)
- CNTN2 (contactin 2)
- DCX (doublecortin)
- DHH (desert hedgehog signaling molecule)
- EFNA3 (ephrin A3)
- EGF (epidermal growth factor)
- EGFR (epidermal growth factor receptor)
- EPHB2 (EPH receptor B2)
- EVI2B (ecotropic viral integration site 2B)
- EZH2 (enhancer of zeste 2 polycomb repressive complex 2 subunit)
- FGF2 (fibroblast growth factor 2)
- FN1 (fibronectin 1)
- GEM (GTP binding protein overexpressed in skeletal muscle)
- HGF (hepatocyte growth factor)
- KIT (KIT proto-oncogene, receptor tyrosine kinase)
- MAP2K7 (mitogen-activated protein kinase kinase 7)
- MAPK1 (mitogen-activated protein kinase 1)
- MDK (midkine)
- MDM2 (MDM2 proto-oncogene)
- MIR10B (microRNA 10b)
- MIR21 (microRNA 21)
- MIR210 (microRNA 210)
- MIR339 (microRNA 339)
- MIR34A (microRNA 34a)
- MMP13 (matrix metallopeptidase 13)
- MTG1 (mitochondrial ribosome associated GTPase 1)
- MVD (mevalonate diphosphate decarboxylase)
- NES (nestin)
- NF1 (neurofibromin 1)
- NF2 (NF2, moesin-ezrin-radixin like (MERLIN) tumor suppressor)
- NRG1 (neuregulin 1)
- PDCD4 (programmed cell death 4)
- PDGFA (platelet derived growth factor subunit A)
- PDGFRA (platelet derived growth factor receptor alpha)
- PGR (progesterone receptor)
- PPARD (peroxisome proliferator activated receptor delta)
- PRKAR1A (protein kinase cAMP-dependent type I regulatory subunit alpha)
- PTEN (phosphatase and tensin homolog)
- PTN (pleiotrophin)
- RUNX1 (RUNX family transcription factor 1)
- S100A1 (S100 calcium binding protein A1)
- S100B (S100 calcium binding protein B)
- SNF8 (SNF8 subunit of ESCRT-II)
- SOAT1 (sterol O-acyltransferase 1)
- SOX9 (SRY-box transcription factor 9)
- SPRED1 (sprouty related EVH1 domain containing 1)
- SPRY1 (sprouty RTK signaling antagonist 1)
- SST (somatostatin)
- STAT3 (signal transducer and activator of transcription 3)
- SUZ12 (SUZ12 polycomb repressive complex 2 subunit)
- TGFA (transforming growth factor alpha)
- TOP2A (DNA topoisomerase II alpha)
- TP53 (tumor protein p53)
- TSC1 (TSC complex subunit 1)
- UHMK1 (U2AF homology motif kinase 1)
- VEGFA (vascular endothelial growth factor A)
